Organism: Homo sapiens
Source: GeneSigDB
Tissue: Prostate
Study organism: Human
Platform: affy_U133Plus2
Source paper: PMID 18245496, SuppTable21

Genes (409):
AC044860.3, AC096579.7, AC129778.7, AC233264.4, ADA2, ADAM28, ADAMDEC1, ADAMTS1, ADCY7, ADGRE5, ADGRG2, ADI1, ADRA2C, ADRB1, AE000661.28, AHNAK2, ALOX5AP, AMFR, ANPEP, APOBEC3G, APOE, APOL1, APOL6, APOLD1, ARHGAP15,
ARHGAP25, ARL17A, ARL4C, BCL11B, BCL2A1, BTN3A1, BTN3A2, C1orf54, C1QA, C1QB, C5AR1, CBR4, CCL19, CCL4, CCL5, CCL8, CCN4, CCND1, CCR5, CCR7, CD1C, CD1E, CD2, CD207, CD28,
CD37, CD3D, CD48, CD52, CD53, CD69, CD83, CD86, CD8A, CD93, CDC7, CDH2, CDR2L, CEBPD, CELF1, CELF2, CHKA, CHRDL1, CKMT1A, CLDN5, CLEC4A, CLIC2, CLU, CMAHP, CNN1,
COL21A1, CORO1A, COTL1, CPM, CPZ, CREM, CROCCP2, CRYBB2, CSF2RB, CSGALNACT1, CTNNB1, CTSC, CTSS, CXCL11, CXCL9, CXCR4, CYTIP, DDX60, DHFR, DLC1, DNAJC15, DNASE1L3, DOCK10, DPYSL4, DUSP2,
ECHDC3, EDNRA, EFL1, EIF1AX, EIF2AK1, EIF2S1, EIF2S3, ELOVL2, ELOVL6, ELP5, EMC3, ENOSF1, ENPP4, EOGT, ERAP1, ETS2, EVI2A, EVI2B, FAM20B, FBN1, FBN2, FCER1G, FCGR2B, FCMR, FGL2,
FLI1, FMO2, FRK, FYB1, FYN, GADD45G, GBP1, GIMAP6, GLIPR1, GLRX, GLTP, GMFG, GNG11, GPATCH2, GPM6A, GPR171, GPR18, GPR183, GPR65, GPRC5B, GSTM3, GTF2F1, GUSBP3, GZMA, GZMK,
HCLS1, HERC2P9, HERC5, HERC6, HLA-B, HLA-C, HLA-DPB1, HLA-DQA1, HLA-DQA2, HLA-DQB1, HLA-DRA, HLA-DRB1, HLA-DRB5, HLA-E, HLA-F, HLA-G, HLA-J, HMGCS2, HS3ST2, HS3ST3A1, HSPB8, HYMAI, ICAM2, IDO1, IFI16,
IFI27, IFI44, IFI44L, IFI6, IFIT1, IFIT3, IFITM1, IFITM2, IFITM3, IFNG, IGHA1, IGHGP, IGHM, IGHV3-21, IGHV3-9, IGKC, IGKV1-13, IGKV1-37, IGKV3-20, IGLC2, IGLJ3, IGLL3P, IGLL5, IL10RA, IL15,
IL16, IL1R2, IL20RA, IL23A, IL2RG, IL7R, INHBB, INO80B, IRF1, IRF8, IRF9, IRS2, ISG15, ISG20, ITGA4, ITGAL, ITGB2, ITGB3BP, ITIH5, ITK, JCAD, JCHAIN, KB-1592A4.15, KLHDC10, LAMP3,
LAPTM5, LCK, LCP2, LGALS8, LILRB2, LIMCH1, LRRC37A, LSP1, LY96, LYZ, MAP4K1, MAPK8, MARK1, MCUB, MEST, MICAL1, MIR650, MMP19, MMP9, MRC1, MS4A1, MS4A4A, MTMR2, MX1, MX2,
MXRA7, MYB, MYBL1, NAIP, NARS2, NAT1, NBR2, NCKAP1L, NFASC, NFIL3, NID1, NKG7, NLRP1, NPEPPS, NQO1, NR4A2, NR4A3, OAS2, OBSCN, OCLN, OLFML2A, OPTN, P2RY14, PARP12, PATZ1,
PCGF3, PCLO, PDE3B, PDHA1, PDK4, PDLIM3, PDZRN4, PECAM1, PEX14, PI15, PIK3CA, PIM2, PKIA, PLAC8, PLCL1, PLEK, PLEKHO2, PLG, PLGLB2, PLOD2, PLTP, PMS2CL, POU2AF1, PPARGC1A, PRF1,
PRIM2, PRKG2, PSMB8, PSMB9, PSPH, PTGDS, PTK7, PTPN22, PTPN7, PTPRC, PVRIG, PYGL, RAB3GAP1, RABEP1, RABIF, RAMP3, RASA4, RASGRP1, RASGRP3, RBM3, RETREG1, RGS1, RGS16, RHOD, RNASE1,
RNASE6, RP11-111F16.2, RP11-57A19.3, RP11-706O15.7, RPL37A, RSAD2, RTN1, RUNX3, SAMSN1, SCCPDH, SCGB1A1, SECTM1, SELE, SELL, SELP, SEPTIN11, SEPTIN6, SERF1A, SERHL2, SERPINB9, SF1, SFTPA2, SLA, SLAMF1, SLC29A2,
SLC35E2A, SLC39A4, SLC7A5, SLFN12, SOCS1, SOS1, SOX17, SOX5, SRD5A3, SRGN, ST20, STAP1, STAT1, STK17B, STOM, STYXL1, SYNDIG1, SYT11, TAP1, TAP2, TAPBPL, TCEAL2, TCIM, TFEC, THBD,
THEMIS2, TLE1, TLE4, TMEM158, TMEM35A, TMX4, TP53TG3B, TRAT1, TRBC2, TRIM2, TSGA10, TYMP, TYMS, UBE2L6, UCP2, UPK3BL1, USP6, VANGL1, VPS53, VSIG4, WIPF1, WNT2B, XAF1, Z82188.1, ZAP70,
ZC2HC1A, ZDHHC8BP, ZMYND8, ZNF322P1, ZNF37BP, ZNF443, ZNF467, ZNF606, ZNF654

Signature: Prostate_Wallace08_489genes
Supplementary Table 2: Differentially expressed tumor genes between African-American and European-American patients
